Organism: Mus musculus
Source: Mouse Genome Informatics, Mammalian Phenotype annotations of single-gene genotypes

Genes whose perturbation gives this phenotype (14):
- Zfand5 (zinc finger, AN1-type domain 5): Zfand5<Gt(ROSA)72Sor>/Zfand5<Gt(ROSA)72Sor> PMID:17143286
- S1pr1 (sphingosine-1-phosphate receptor 1): S1pr1<tm1Rlp>/S1pr1<tm1Rlp> PMID:11032855
- Mrtfb (myocardin related transcription factor B): Mrtfb<tm1Eno>/Mrtfb<tm1Eno> PMID:16204380
- Shc1 (src homology 2 domain-containing transforming protein C1): Shc1<tm1Paw>/Shc1<tm1Paw> PMID:10809671
- Nrp1 (neuropilin 1): Nrp1<tm1.1Izac>/Nrp1<tm1.1Izac> PMID:24401374
- Rapgef1 (Rap guanine nucleotide exchange factor (GEF) 1): Rapgef1<Gt(pGT1.8geo)5Pgr>/Rapgef1<Gt(pGT1.8geo)5Pgr> PMID:12466202
- Hhex (hematopoietically expressed homeobox): Hhex<tm1Cwb>/Hhex<tm1Cwb> PMID:15459110
- Lpar4 (lysophosphatidic acid receptor 4): Lpar4<tm1Sati>/Y PMID:20713964; Lpar4<tm1Sati>/Lpar4<tm1Sati> PMID:20713964
- Ptprj (protein tyrosine phosphatase receptor type J): Ptprj<tm1Taka>/Ptprj<tm1Taka> PMID:12588999
- Lmna (lamin A): Lmna<tm1.1Otin>/Lmna<tm1.1Otin> PMID:22030750
- Tbx1 (T-box 1): Tbx1<tm1Bld>/Tbx1<+> PMID:23011393
- Calcrl (calcitonin receptor-like): Calcrl<tm1Kmca>/Calcrl<tm1Kmca> PMID:16537897
- Pros1 (protein S (alpha)): Pros1<tm1.2Grl>/Pros1<tm1.2Grl> PMID:19729839
- Gt(ROSA)26Sor (gene trap ROSA 26, Philippe Soriano): Gt(ROSA)26Sor<tm1(RNAi:Bmpr2)Dliu>/Gt(ROSA)26Sor<+> PMID:17496203

Phenotype: vascular smooth muscle hypoplasia
decrease in the number of normal cells in normal arrangement in the vascular smooth muscle, typically resulting in decreased size
Identifier: MP:0003814
Synonyms: hypoplastic vascular smooth muscle; vascular smooth muscle cell hypoplasia
Parent terms: is a abnormal vascular smooth muscle morphology
